Gene list: P-P-bond-hydrolysis-driven transmembrane transporter activity (GO:0015405)
Species: Caenorhabditis elegans
Database: WormEnrichr library GO Molecular Function AutoRIF Predicted zscore
Set type: genes predicted for the term from their co-expression with genes already linked to it

Genes (200):
aat-5 abts-3 acy-1 aex-3 amt-3 apt-9 arcp-1 atln-2 avr-14 bam-2 bug-1 C26D10.6 cab-1 cah-2 cal-4 camt-1 ccb-1 cdka-1 ceh-18 cest-19 cha-1 che-12 cka-2 ckr-2 clh-2
clip-1 cmk-1 cpna-5 cutl-15 dgk-5 DH11.5 dlk-1 dmsr-1 dmsr-8 dop-2 dop-3 dop-5 dyc-1 egl-19 egl-2 egl-21 egl-8 exc-7 exp-2 F10E7.9 F20D6.8 F21C10.3 F21D12.3 F28E10.1 F32B5.7
F54E4.3 F54G2.1 F57C7.4 feh-1 flp-9 frm-3 frm-8 frpr-9 gar-1 gar-2 gbb-1 gbb-2 glb-24 glc-3 glr-1 glr-5 gpcp-1 gpr-158 H01G02.3 H10E21.5 H11E01.3 hif-1 ida-1 ilcr-1 inpp-1
inx-1 jnk-1 jph-1 K02F2.5 K05F1.6 kcc-2 kcnl-1 kin-1 kin-2 kin-29 klp-4 kvs-5 lec-3 lev-1 lev-10 lgc-39 lgc-56 lge-1 lim-9 lin-2 lron-5 madd-4 marc-5 mec-1 mec-18
mec-2 mfsd-6 mpz-1 nca-2 ncs-2 ncx-4 nep-11 nep-21 nep-26 nhr-1 nlp-14 nlp-99 npr-16 npr-2 npr-28 nrsn-1 nrx-1 nssp-60 nssp-70 pde-1 pde-4 pdf-1 pdfr-1 pef-1 pghm-1
pitp-1 plc-1 pll-1 ptl-1 qui-1 rab-3 rbf-1 rgs-6 rhgf-1 rpy-1 sad-1 saeg-1 sbt-1 scd-2 seb-3 sem-4 shk-1 shl-1 sipa-1 slo-1 slo-2 snf-11 snt-1 snt-4 soc-2
sol-1 sphr-1 spv-1 srsy-2 sto-2 syd-1 T06F4.1 T12A7.2 T13H5.1 T28D6.4 T28D6.5 tag-180 tax-6 tbc-16 tig-2 tmc-1 tom-1 tpa-1 tpan-1 trk-1 twk-17 twk-43 tyra-3 unc-1 unc-10
unc-103 unc-104 unc-13 unc-14 unc-18 unc-2 unc-25 unc-36 unc-41 unc-43 unc-49 unc-58 unc-7 unc-77 unc-79 unc-80 unc-9 W05H12.1 Y34B4A.4 Y73F8A.5 Y9C2UA.1 ZC581.9 ZK265.7 znf-474 zyx-1
